microRNA set: atrioventricular node cell development (GO:0060928)
Species: Homo sapiens
Database: miEAA, GO Annotations indirect mature

microRNAs (123):
hsa-miR-6880-5p, hsa-miR-5011-5p, hsa-miR-450b-3p, hsa-miR-4521, hsa-miR-4485-5p, hsa-miR-6513-3p, hsa-miR-30d-3p, hsa-miR-4722-3p, hsa-miR-8055, hsa-miR-1304-3p, hsa-miR-26a-5p, hsa-miR-4465, hsa-miR-5003-3p, hsa-miR-1281, hsa-miR-23a-5p, hsa-miR-6750-5p, hsa-miR-885-3p, hsa-miR-499a-3p, hsa-miR-6829-3p, hsa-miR-511-3p, hsa-miR-6833-3p, hsa-miR-766-5p, hsa-miR-4310, hsa-miR-4772-3p, hsa-miR-363-3p,
hsa-miR-638, hsa-miR-3689d, hsa-miR-1297, hsa-miR-3616-5p, hsa-miR-26b-5p, hsa-miR-1237-3p, hsa-miR-623, hsa-miR-139-3p, hsa-miR-5692a, hsa-miR-6727-3p, hsa-miR-548l, hsa-miR-3140-3p, hsa-miR-335-5p, hsa-miR-6783-3p, hsa-miR-6742-3p, hsa-miR-25-3p, hsa-miR-1976, hsa-miR-6747-3p, hsa-miR-197-3p, hsa-miR-6802-3p, hsa-miR-6791-3p, hsa-miR-656-3p, hsa-miR-302f, hsa-miR-6770-5p, hsa-miR-4768-5p,
hsa-miR-8080, hsa-miR-3192-3p, hsa-miR-6852-5p, hsa-miR-6134, hsa-miR-455-3p, hsa-miR-580-3p, hsa-miR-4762-3p, hsa-miR-4291, hsa-miR-6733-5p, hsa-miR-6816-3p, hsa-miR-6787-3p, hsa-miR-32-5p, hsa-miR-6809-3p, hsa-miR-4713-3p, hsa-miR-23b-5p, hsa-miR-5585-3p, hsa-miR-1179, hsa-miR-1253, hsa-miR-1343-3p, hsa-miR-8485, hsa-miR-6832-3p, hsa-miR-1277-5p, hsa-miR-6739-5p, hsa-miR-124-3p, hsa-miR-8062,
hsa-miR-130b-5p, hsa-miR-34a-3p, hsa-miR-4279, hsa-miR-377-5p, hsa-miR-548az-5p, hsa-miR-5584-5p, hsa-miR-34c-3p, hsa-miR-573, hsa-miR-510-3p, hsa-miR-30e-3p, hsa-miR-574-5p, hsa-miR-1264, hsa-miR-6086, hsa-miR-223-5p, hsa-miR-204-5p, hsa-miR-190a-3p, hsa-miR-29a-5p, hsa-miR-3920, hsa-miR-5006-3p, hsa-miR-499b-3p, hsa-miR-367-3p, hsa-miR-765, hsa-miR-92b-3p, hsa-miR-6736-3p, hsa-miR-7847-3p,
hsa-miR-7157-5p, hsa-miR-660-3p, hsa-miR-211-5p, hsa-miR-6890-3p, hsa-miR-769-3p, hsa-miR-6822-5p, hsa-miR-3153, hsa-miR-4695-3p, hsa-miR-4755-5p, hsa-miR-548t-5p, hsa-miR-92a-3p, hsa-miR-4753-3p, hsa-miR-1197, hsa-miR-619-5p, hsa-miR-431-5p, hsa-miR-203a-3p, hsa-miR-30a-3p, hsa-miR-548n, hsa-miR-9500, hsa-miR-6867-5p, hsa-miR-6851-5p, hsa-miR-1247-3p, hsa-miR-6506-5p
